# protein transport (GO:0015031)

Organism: Caenorhabditis elegans
Source: WormEnrichr library GO Biological Process GeneRIF
Set type: genes linked to the term through PubMed papers that mention both

Genes (17):
- casy-1 (Calsyntenin C-terminal domain-containing protein;Secreted calsyntenin-1)
- let-7 (ncRNA)
- max-1 (PH domain-containing protein)
- sid-1 (Systemic RNA interference defective protein 1)
- apa-2 (AP-2 complex subunit alpha)
- cdc-42 (Cell division control protein 42 homolog)
- mapk-15 (Mitogen-activated protein kinase 15)
- mir-51 (ncRNA)
- cla-1 (Protein clarinet)
- cho-1 (High-affinity choline transporter 1)
- act-1 (Actin-1)
- ncap-1 (NECAP PHear domain-containing protein)
- eff-1 (Protein kinase domain-containing protein)
- ist-1 (IRS-type PTB domain-containing protein)
- sid-3 (Tyrosine-protein kinase sid-3)
- ced-7 (ABC transporter ced-7;ABC transporter domain-containing protein)
- wve-1 (WH2 domain-containing protein;Wiskott-Aldrich syndrome protein family member)
